Leukemia_Figueroa09_199genes
Homo sapiens, GeneSigDB

TableS5 Genes differentially methylated between CEBPAsil leukemias and a selection of T ALL cases

Tissue: Leukemia
Study organism: Human
Platform: affy_U133Plus2
Source paper: PMID 19168792, TableS51

Genes (142):
NR2F2, IDH2, JPH1, IGLL1, PAXX, PDPN, IGFBP7, MMP24, DYNC1H1, USP44, CARHSP1, GJA4, EXOC8, RARA, CHAT, CA5A, KCNK12, GSC, WFDC2, TOMM22, PON2, PLEKHH2, ENDOD1, NGFR, KRT78,
PRICKLE1, TMEM45A, ZNF746, SECISBP2, HSPA4L, RPL36AL, TACR1, CD9, CHST11, POFUT4, ARID4B, PLEKHG6, BCAP31, NKX2-8, CALM2, EML1, RNF150, MGRN1, MACF1, PDLIM3, FXYD2, SAXO6, PGF, PBXIP1, BAALC,
EDN2, NUDT5, PTTG1, PRR34, PRIMA1, TNC, H2AC25, NCKAP1, CMTM1, NOVA1, MLF1, SLC6A2, KIF12, STX18, BTG4, RRAS2, RRM2, TUBGCP3, GRIK5, TYROBP, PTPN13, PRC1, FBXL7, TMEM131L, KLF3,
UBC, SLC6A12, LANCL1, ANAPC1, PTP4A2, EPHA5, DNTT, CYP24A1, AOC3, HCN4, HOXC12, SLC45A1, MX2, C12orf42, SMG7, NCAPH2, HLF, MORF4L1, RGMB, RIN3, TMED3, TMEM258, CDCA5, ASXL1, GULP1,
HOXB5, STX17, ANK1, GALNT6, AHNAK2, HK2, PCNA, TYMSOS, CDS1, XRRA1, PHF5A, TMEM41B, PNLIPRP2, KHDRBS3, TNFRSF1A, BATF2, NKX2-2, RHOH, NPHP1, RGS6, C18ORF21, DDAH2, GPHN, KNL1, OLFML3,
EFNA5, DMTN, EPM2AIP1, FAM110B, THRA, ATP12A, H2BC11, TSFM, ALX3, PFN2, NPAS3, PRKAR1A, RET, THAP8, GTPBP4, CCDC185, PRKACA
